developmental and epileptic encephalopathy 106
Danio rerio, Alliance of Genome Resources disease annotations

A developmental and epileptic encephalopathy characterized by onset of various types of frequent seizures within the first year of life and profound global developmental delay with limited ability to move and absent speech that has material basis in homozygous mutation in the UFSP2 gene on chromosome 4q35.

Identifier: DOID:0070392
Synonyms: DEE106; early infantile epileptic encephalopathy 106
Parent terms: is a autosomal recessive disease; is a developmental and epileptic encephalopathy
Evidence codes: IEA electronic annotation

Associated genes (1):
- ufsp2 (ufm1-specific peptidase 2): implicated via orthology, IEA based on UFSP2 (Hsa)
